Organism: Rattus norvegicus
Source: Rat Genome Database disease ontology annotations
Evidence codes: ISO sequence orthology

Genes annotated directly (1):
- RT1-Hb-ps1 (RT1 class II, locus Hb, pseudogene 1): susceptibility, ISO PMID:22884298

Further genes annotated to more specific terms (30):
Aqp4, C3, Cd59b, Cd59b<em1Ask>, Chi3l1, Chia, Chit1, Ctla4, Foxp3, Gfap, Hnrnpa1, Ifnl1, Il21, Il27, Il6, Klrk1, Mbp, Mmp2, Mmp9, Mog, Nefh, Nefl, Nfkb1, Pvr, RT1-Bb,
RT1-Db1, S100b, Tnfrsf18, Vps37a, Zeb1

Disease: myelitis
A spinal cord disease that is characterized by inflammation of the white matter or gray matter of the spinal cord.
Identifier: DOID:322
Synonyms: Infectious Myelitis; inflammatory myelopathies; Inflammatory Myelopathy; Myelitides; Spinal Cord Inflammation; Spinal Cord Inflammations
Parent terms: is a spinal cord disease; is a Central Nervous System Infections; is a Inflammation
Child terms with annotated genes: transverse myelitis (18); HTLV-1-associated myelopathy/tropical spastic paraparesis (13); poliomyelitis (1)
